Organism: Rattus norvegicus
Source: Gene Ontology annotations
Aspect: biological process
Evidence codes: IEA electronic annotation; ISO sequence orthology; ISS sequence or structural similarity

Genes annotated directly (6):
- Prmt5 (protein arginine methyltransferase 5): involved in, IEA; ISO
- Smn1 (survival of motor neuron 1, telomeric): involved in, ISS; ISO
- Ttf2: involved in, IEA
- Mterf1: involved in, ISS; ISO
- Polr2a (RNA polymerase II subunit A): involved in, ISO
- Setx (senataxin): involved in, IEA; ISO

Further genes annotated to more specific terms (28):
- Polr3f (RNA polymerase III subunit F)
- Polr1c (RNA polymerase I and III subunit C)
- Crcp (CGRP receptor component)
- Polr3b (RNA polymerase III subunit B)
- Polr1d (RNA polymerase I and III subunit D)
- Polr3g (RNA polymerase III subunit G)
- Polr3e (RNA polymerase III subunit E)
- Polr2f (RNA polymerase II, I and III subunit F)
- Polr1h (RNA polymerase I subunit H)
- Maz (MYC associated zinc finger protein)
- Scaf8 (SR-related CTD-associated factor 8)
- LOC120098305 (DNA-directed RNA polymerases I, II, and III subunit RPABC3-like)
- Pcf11 (PCF11 cleavage and polyadenylation factor subunit)
- Polr3h (RNA polymerase III subunit H)
- Polr3a (RNA polymerase III subunit A)
- Polr2e (RNA polymerase II, I and III subunit E)
- Ssu72 (SSU72 homolog, RNA polymerase II CTD phosphatase)
- Polr2h (RNA polymerase II, I and III subunit H)
- Xrn2 (5'-3' exoribonuclease 2)
- Cavin1 (caveolae associated protein 1)
- Polr2l (RNA polymerase II, I and III subunit L)
- Mterf2
- Polr3k (RNA polymerase III subunit K)
- Lipe (lipase E, hormone sensitive type)
- Polr3d (RNA polymerase III subunit D)
- Polr2k (RNA polymerase II, I and III subunit K)
- Polr3c (RNA polymerase III subunit C)
- Ttf1

GO term: DNA-templated transcription termination
The completion of transcription: the RNA polymerase pauses, the RNA-DNA hybrid dissociates, followed by the release of the RNA polymerase from its DNA template.
Identifier: GO:0006353
Synonyms: DNA-dependent transcription, termination; DNA-templated transcription, termination; termination of DNA-dependent transcription; termination of transcription, DNA-dependent
Parent terms: is a RNA biosynthetic process; part of DNA-templated transcription
Child terms with annotated genes: termination of RNA polymerase I transcription (4); termination of RNA polymerase II transcription (7); termination of RNA polymerase III transcription (18); termination of mitochondrial transcription (2)
